Set: abnormal impulse conducting system conduction
Species: Mus musculus (genes given as human orthologs)
Database: Harmonizome dataset MPO Gene-Phenotype Associations
Description: any functional anomaly in the impulse-conducting system composed of modified cardiac muscle and having the power of spontaneous rhythmicity and conduction more highly developed than the rest of the heart (Mammalian Phenotype Ontology, MP_0003137)
Link: http://www.informatics.jax.org/searches/Phat.cgi?id=MP:0003137
Set type: phenotype
Association: gene-phenotype associations from phenotyping studies of knockout mice
Measurement: association by various assays depending on phenotype

Genes (75):
ABCC9, AKAP10, ANK2, ASPH, ATG5, CACNA1D, CACNA1G, CAMK2D, COL1A1, CXADR, DLL1, DMD, DMPK, EGFR, EMD, EPHA3, ESRRG, EYA3, FOXP2, GAA, GJA1, GJA5, GJC1, GJD3, GLA,
GNB5, HADHB, HCN2, HCN3, HCN4, HOPX, IDUA, IGHMBP2, IRX3, KCNA1, KCNAB1, KCNE3, KCNIP2, KCNQ1, KEL, KL, LMNA, LOC102723475, MIR208A, MMP7, MMP9, MYLK3, NHLH1, NKX2-5, NUP155,
PITX2, POPDC1, POPDC2, RGS6, RXRA, SCN10A, SCN1A, SCN3B, SCN5A, SGCD, SLC18A2, SLC2A8, SLC30A5, SMAD7, SP4, SYNE1, TBX3, TBX5, TH, THRA, TNNT2, VCL, VEGFA, VEGFB, XIRP1
